rhombomere 1 floor plate
Mus musculus, Alliance of Genome Resources curated wild-type expression

Identifier: EMAPA:16291
Parent terms: is a rhombomere floor plate; part of rhombomere 1
Aspect: anatomical structure

Genes expressed here (1):
- Nkx1-2 (NK1 homeobox 2): (TS17, RNA in situ) PMID:9367425
